Transcription factor: ZFP69 (ZFP69 zinc finger protein)
Species: Homo sapiens
Database: ChEA3, GTEx co-expression library
Content: the 300 genes whose expression follows the factor's most closely across GTEx samples

Co-expressed genes (300):
ACTR2, ZFP69B, PPP1R8, ZFP82, IFIT5, TCEA1, KLHL9, AP3S1, MGAT2, METTL18, EXO5, DCLRE1B, EIF2AK2, ZNF501, ZNF529-AS1, GTF2H2C, SLFN12, ASB7, RIMOC1, TAF1A, ZSCAN32, ZNF572, FANCB, DHFR2, ZMAT3,
DUSP12, PDCL, HAUS1, ATG12, FAAP24, DNAJC8, SP2-AS1, HMGN4, C2orf76, NSL1, SNRPB2, SNX6, NOL7, ZNF625, ZNF225, SNX18, UBA6-DT, ACTB, ZNF557, ZNF624, ZNF813, ZNF845, CHEK1, ACTR3, ZNF669,
C4orf46, MAGOHB, METTL4, TNFSF4, TOR1A, KTI12, POT1, RECQL, TYW3, ENTPD1, TCP11L1, UTP23, UBLCP1, FBXO5, MAPRE1, MAP2K4P1, TICAM2, ZBTB14, GTF2H3, CHAMP1, VIRMA, ZNF597, ERCC8, DSEL, ARPC5,
RHBDD1, A1BG-AS1, POGLUT2, POP1, TRIM59, ZNF281, ZNHIT6, ZSCAN20, SCLT1, PIGB, DTD2, PGBD4, NCBP2, BRCA2, ZNF699, WDR76, IKBIP, KCTD18, BORA, NEK6, MOB1A, NBN, C5orf34, ERGIC2, SAAL1,
ZNF611, PRMT6, KIAA1586, DDX18, MITD1, BCAS4, ZNF674, ZNF221, HPS3, COMMD2, ASTE1, IGF2BP3, DSCC1, WDR41, RIC8A, PLRG1, MTERF1, PHAX, ITGA4, COMMD8, ZSWIM3, ZNF490, ERH, TTC9C, EXOSC3,
TWSG1, BRIX1, DOCK10, SLC35A5, ZNF665, STAT1, SGPP1, DOK1, MYH14, DIMT1, CNKSR1, ZCCHC7, SKP2, LRRC40, SLX4IP, CORO1C, SERPINE3, SLC9D1, LDAH, TMSB15B, PDCD10, HACD4, AGPS, GEMIN6, ADAM10,
BCDIN3D, TRIM34, PIF1, RNGTT, RUMY2, CAP1, TMX1, ERI1, ZNF14, RFXAP, ZMPSTE24, LOXL3, ATG4C, ZNF322, BUD31, PIGK, RBM45, TMX3, ADAMTS6, MED1, CFL1P1, LINC00449, ZNF470, TRIQK, OGG1,
ZNF235, YY2, ALG10, FZD2, ZNF561-AS1, C7orf25, KIF2A, DFFA, TMEM63B, GLIPR1, TUBB, PUS7L, SMG8, MTDH, STAM-DT, PPAT, OBI1, DLEU2, RFT1, TMA16, GSDME, ZKSCAN7, BAZ1B, SAMTOR, ARB2A,
PRIMPOL, SFR1, RPS2P32, FOXN2, SHOC2, RAD51D, CEP120, FCRLB, UGDH-AS1, CEP135, API5, ZNF28, TSEN15, KIAA1217, FAM111A-DT, SMC2, MANEA, PAXIP1-AS2, TRIM44, ZSCAN12, SOCS4, NIN, CENPI, MIER1, PANK2,
CREB1, ZNF670-ZNF695, GPR176, LPXN, CSNK1G3, GTF2H2, FHIP1A, GUSBP5, LNCTAM34A, CENPQ, CENPBD1P, UBE2J1, SLC7A6OS, TMSB4X, CALU, SSB, HDX, ZNF268, PFN1, GRB2, ZNF724, ZNF816, TRAM2, RNASEH2B, RFC4,
BAX, APOBEC3F, NSUN3, RPE, LSM6, ZNF695, TASOR, AKAP10, NSMCE3, PWP1, SH3BGRL, DNAJC13, XRCC4, FCHSD2, POLR1F, PRR11, SPDL1, CFAP97, TMEM50A, HMSD, ZNF93, ROCK1, LINC01547, FCF1, VAMP7,
TYMS, PRIM2, CBL, APOBEC3C, PURPL, GCC2-AS1, RAB8B, ZBTB12, POLH, CIP2A, ZSCAN23, MR1, INIP, HAUS6, MRPL53, ZNF215, ZNF45, TRIM22, ZEB1-AS1, PHF19, ZNF780A, DHFR, FRG1, C9orf85, VOPP1
